# Neurologic Signs

Organism: Homo sapiens
Source: Harmonizome dataset DisGeNET Gene-Phenotype Associations
Set type: phenotype
Association: gene-phenotype associations curated from genetic association studies
Measurement: genetic association by data aggregation from genome-wide association and other genetic association studies

Genes (13):
PITX3, ASAH1, GBA1, ALDH5A1, CD19, CACNA1A, TSPAN33, GDNF, CNDP1, OLR1, IFNAR1, ATP7A, TP73

Link: https://www.disgenet.org/browser/0/1/0/C0751378
